# Taste cells, Brain

Organism: Mus musculus
Source: singleCellBase
Tissue: Brain

Markers, PMID 32259485 (1):
Krt8

Papers: Defining the Design Principles of Skin Epidermis Postnatal Growth
